Ocular Muscular Dystrophy
Homo sapiens, Enrichr library Rare Diseases GeneRIF ARCHS4 Predictions

Set type: genes associated with a disease
Resource: https://www.ncbi.nlm.nih.gov/gene/about-generif

Genes (200):
ZBTB47, SNTA1, BCAR1, SCAF1, MAFG, PTPN23, GBF1, MYO9B, TKT, BSG, TRIM28, DCTN1, TCAP, OGFR, MLLT1, SEC61A1, RXRA, PRKACA, MAPKAPK2, EIF4H, INF2, EEF2, TMEM63B, SLC41A1, MCM3AP,
ARHGEF2, KIF13A, CMTR1, TMEM259, FLII, ARHGEF11, ADAM15, SBNO2, MYO18A, PBX2, FOXO4, DAPK3, SYNPO, RPS6KA4, IGF2R, PSMD3, NACC1, KLF16, PES1, SUPT6H, DHX38, REXO1, HHATL, CCAR2, LONP1,
OGDH, MAPKAP1, RAD23B, MYBBP1A, GANAB, EHBP1L1, FHOD1, MAP4, ANKRD52, DCAF15, YBX3, AP3D1, NEURL4, USP19, KHSRP, ESRRA, NDST1, TRIP10, PPP1R9B, JPH2, PRPF8, TNNC1, PACSIN3, MAN1B1, NCOR2,
ERF, MOGS, MFN2, SENP3, PDE4DIP, CMYA5, RANGAP1, CENPB, PCNX3, TFE3, HIRA, SH3BP5L, PIEZO1, EIF4G1, USF2, OBSCN, SLC4A2, AKT1S1, PPP1R12C, ZDHHC7, FAM168B, SBF1, BAG6, CDC42BPB, DHX37,
ABCD1, ZNF865, PHRF1, AKT1, U2AF2, ATP2A2, LRRC59, DNM2, SUPT5H, PIP5K1C, CIC, MINK1, USP5, HK1, INTS1, ZNF592, TOM1L2, KIF1C, NUCB1, B4GALT5, BLTP2, RPTOR, NOMO1, TAOK2, CHMP4B,
RAB35, DENND5A, SART1, HDLBP, PRPF19, CKMT2, PGM1, GRINA, NACC2, MAP7D1, SIN3B, XAB2, GAA, GYS1, PABPC4, CLUH, GALNT2, ACO2, CARM1, CORO6, UPF1, TBC1D9B, NFE2L1, VARS1, MPRIP,
CSNK1G2, LMOD2, PTPA, DVL1, MTOR, KDM5C, GTF3C1, PPP3R1, SCRIB, ILRUN, SDF4, INPPL1, ZNF710, GNB2, SEPTIN9, ANAPC2, NELFB, IRAK1, FLNA, SCYL1, PERM1, EIF3B, PACSIN2, PNPLA6, NOP9,
INPP5A, ISY1-RAB43, HUWE1, GCN1, DNAJC5, MAFK, MYPN, STRN4, PRRC2A, SHISA4, RAPGEF1, ARFGAP1, SMG5, CLPTM1, SVIL, CLCN7, IPO7, SNRNP70, SZRD1, CDK16, ZDHHC5, ATXN7L3, ZC3H7B, FBXL19, PLEKHM2
